Rpl24 (ribosomal protein L24)
Mus musculus, TransmiR v3, ChIP-seq

Level 1: binding at a predicted promoter (87):
mmu-mir-5104b, mmu-mir-106b, mmu-mir-1902, mmu-mir-7001, mmu-let-7g, mmu-mir-1946b, mmu-mir-3083b, mmu-mir-12193, mmu-mir-7012, mmu-mir-6996, mmu-mir-103-2, mmu-mir-8093, mmu-mir-688, mmu-mir-7045, mmu-mir-3063, mmu-mir-7085, mmu-mir-5129, mmu-mir-2861, mmu-mir-7075, mmu-mir-760, mmu-mir-6926, mmu-mir-5106, mmu-mir-93, mmu-mir-26a-1, mmu-mir-3064,
mmu-mir-135b, mmu-mir-7671, mmu-mir-425, mmu-mir-146b, mmu-mir-12188, mmu-mir-191, mmu-mir-6979, mmu-mir-124-3, mmu-mir-7081, mmu-mir-5135, mmu-mir-497b, mmu-mir-8115, mmu-mir-6922, mmu-mir-7004, mmu-mir-6929, mmu-mir-21c, mmu-mir-1894, mmu-mir-6921, mmu-mir-6954, mmu-mir-5136, mmu-mir-695, mmu-mir-350, mmu-mir-92b, mmu-mir-128-1, mmu-mir-7053,
mmu-mir-21a, mmu-mir-3062, mmu-mir-5113, mmu-mir-3535, mmu-mir-12206, mmu-mir-182, mmu-mir-12178, mmu-mir-6987, mmu-mir-187, mmu-mir-5103, mmu-mir-25, mmu-mir-6392, mmu-mir-1191b, mmu-mir-6236, mmu-mir-713, mmu-mir-6896, mmu-mir-5121, mmu-mir-6918, mmu-mir-5620, mmu-mir-101c, mmu-mir-34c, mmu-mir-7065, mmu-mir-6903, mmu-mir-141, mmu-mir-200c,
mmu-mir-1945, mmu-mir-7666, mmu-mir-7687, mmu-mir-1903, mmu-mir-96, mmu-mir-7073, mmu-mir-196a-1, mmu-mir-26a-2, mmu-mir-183, mmu-mir-3960, mmu-mir-34b, mmu-mir-546

Level 2: binding at a promoter supported by high-throughput data (120):
mmu-mir-3569, mmu-mir-6942, mmu-mir-3473d, mmu-mir-877, mmu-mir-7008, mmu-mir-7036a, mmu-mir-8094, mmu-mir-7670, mmu-mir-7682, mmu-mir-7064, mmu-mir-9768, mmu-mir-6359, mmu-mir-7022, mmu-mir-1191a, mmu-mir-211, mmu-mir-7067, mmu-mir-1964, mmu-mir-7037, mmu-mir-6905, mmu-mir-7042, mmu-mir-6909, mmu-mir-3068, mmu-mir-320, mmu-mir-6984, mmu-mir-692-1,
mmu-mir-7054, mmu-mir-7661, mmu-mir-7651, mmu-mir-32, mmu-mir-6946, mmu-mir-6925, mmu-mir-6967-1, mmu-mir-7002, mmu-mir-8097, mmu-mir-6933, mmu-mir-6913, mmu-mir-7669, mmu-mir-486b, mmu-mir-3057, mmu-mir-7647, mmu-mir-7069, mmu-mir-702, mmu-mir-6399, mmu-mir-6955, mmu-mir-8118, mmu-mir-6897, mmu-mir-6407, mmu-mir-5125, mmu-mir-6998, mmu-mir-146a,
mmu-mir-706, mmu-mir-1951, mmu-mir-7659, mmu-mir-103-1, mmu-mir-6912, mmu-mir-3066, mmu-mir-6928, mmu-mir-7061, mmu-mir-6516, mmu-mir-6920, mmu-mir-3082, mmu-mir-6936, mmu-mir-1306, mmu-mir-6952, mmu-mir-22, mmu-mir-7237, mmu-mir-3094, mmu-mir-3618, mmu-mir-6958, mmu-mir-7052, mmu-mir-1896, mmu-mir-6988, mmu-mir-7027, mmu-mir-7068, mmu-mir-6994,
mmu-mir-8092, mmu-mir-6965, mmu-mir-1668, mmu-mir-6911, mmu-mir-1968, mmu-mir-29b-2, mmu-mir-3112, mmu-mir-1967, mmu-mir-7672, mmu-mir-7006, mmu-mir-6956, mmu-mir-598, mmu-mir-7663, mmu-mir-1839, mmu-mir-28c, mmu-mir-698, mmu-mir-5134, mmu-mir-7046, mmu-mir-8103, mmu-mir-29c, mmu-mir-7648, mmu-mir-1938, mmu-mir-6964, mmu-mir-7219, mmu-mir-3473e,
mmu-mir-6931, mmu-mir-204, mmu-mir-1930, mmu-mir-6910, mmu-mir-7578, mmu-mir-3098, mmu-mir-6943, mmu-mir-1958, mmu-mir-343, mmu-mir-6934, mmu-mir-9769, mmu-mir-3473g, mmu-mir-7029, mmu-mir-719, mmu-mir-140, mmu-mir-1929, mmu-mir-423, mmu-mir-6967-2, mmu-mir-697, mmu-mir-6975
